# fungal-type cell wall

Organism: Candida parapsilosis CDC317
Source: Gene Ontology annotations
Aspect: cellular component
Evidence codes: IDA direct assay; IEA electronic annotation

A rigid yet dynamic structure surrounding the plasma membrane that affords protection from stresses and contributes to cell morphogenesis, consisting of extensively cross-linked glycoproteins and carbohydrates. The glycoproteins may be modified with N- or O-linked carbohydrates, or glycosylphosphatidylinositol (GPI) anchors; the polysaccharides are primarily branched glucans, including beta-linked and alpha-linked glucans, and may also include chitin and other carbohydrate polymers, but not cellulose or pectin. Enzymes involved in cell wall biosynthesis are also found in the cell wall. Note that some forms of fungi develop a capsule outside of the cell wall under certain circumstances; this is considered a separate structure.

Genes annotated directly (41):
- ALS11: located in, IDA PMID:33921809
- ALS6: located in, IDA PMID:33921809
- BGL2 (glucan 1,3-beta-glucosidase): located in, IDA PMID:33921809
- CHT2 (GPI-linked chitinase CHT2): located in, IDA PMID:33921809
- CHT21: located in, IDA PMID:33921809
- CHT22: located in, IDA PMID:33921809
- CPAR2_403880 (uncharacterized protein): located in, IDA PMID:33921809
- CPAR2_701390 (uncharacterized protein): located in, IDA PMID:33921809
- CPAR2_805040 (uncharacterized protein): located in, IDA PMID:33921809
- CRH11 (transglycosylase): located in, IDA PMID:33921809
- CSA1: located in, IDA PMID:33921809
- ECM33 (Ecm33p): located in, IDA PMID:33921809
- ECM331 (Ecm331p): located in, IDA PMID:33921809
- HYR31: located in, IDA PMID:33921809
- MP65 (putative family 17 glucosidase): located in, IDA PMID:33921809
- NCE102 (Nce102p): located in, IDA PMID:33921809
- PGA1 (Pga1p): located in, IDA PMID:33921809
- PGA30: located in, IDA PMID:33921809
- PGA4 (1,3-beta-glucanosyltransferase): located in, IDA PMID:33921809
- PGA53 (Pga53p): located in, IDA PMID:33921809
- PGA59: located in, IDA PMID:33921809
- PHR1 (Phr1p): located in, IDA PMID:33921809
- PHR2 (1,3-beta-glucanosyltransferase): located in, IDA PMID:33921809
- PIR1 (beta-1,3-glucan linked protein): located in, IDA PMID:33921809
- PLB5 (Plb5p): located in, IDA PMID:33921809
- PLB51: located in, IDA PMID:33921809
- RBT1: located in, IDA PMID:33921809
- RBT51: located in, IDA PMID:33921809
- RHD3: located in, IDA PMID:33921809
- SAP10 (aspartyl protease SAP10): located in, IDA PMID:33921809
- SAP9: located in, IDA PMID:33921809
- SAP91: located in, IDA PMID:33921809
- SAP92: located in, IDA PMID:33921809
- SAPP1: located in, IDA PMID:21953587
- SIM1 (SUN family protein): located in, IEA
- SOD4: located in, IDA PMID:33921809
- SSR1 (Ssr1p): located in, IDA PMID:33921809
- SUN41 (putative glucosidase): located in, IDA PMID:33921809
- TOS1 (Tos1p): located in, IDA PMID:33921809
- UTR2 (Utr2p): located in, IDA PMID:33921809
- YWP1: located in, IDA PMID:33921809

Further genes annotated to more specific terms (2):
ROM2 CPAR2_202650

Identifier: GO:0009277
Parent terms: is a cell wall
Child terms with annotated genes: ascospore wall (2)
